# ZBTB25 (zinc finger and BTB domain containing 25)

Organism: Homo sapiens
Source: ChEA3 tissue library, osteoblast
Content: genes co-expressed with the factor in samples of this tissue

Co-expressed genes (300):
ACAP1, C12orf76, GABPB2, HCAR1, APOL4, ZNF506, MPV17L, IBA57, TPH2, CCDC122, ZNF429, KLRD1, C2orf81, ZNF383, SLC28A2, ZNF430, ATXN3, CTD-2311M21.2, MYO15A, ZNF382, ZNF26, ZNF766, SLC25A45, ZNF7, GTF2IRD2,
PTGR2, PPP5D1P, SIGLEC8, ZNF774, RP11-124L9.2, CFAP251, GSTO2, CYB5R5, CTCFL, SLFN12L, NCMAP, ATP9B, ANKLE1, CAPS2, FAM228B, NIBAN3, MYLK3, IGSF6, TEX9, EPPIN, ZNF891, INMT, HLA-DQA1, SEC14L6, NOPCHAP1,
SLC3A1, RP11-346C16.6, IAPP, MYORG, PDE6A, OLA1P3, RP11-169L17.3, CFAP221, GUSBP2, ZNF483, UGT1A1, HELB, CCDC30, REL, CDC20B, PCBD2, CFAP69, FER1L5, CSPG4P12, TMEM236, AKR1B15, TOGARAM2, FBXO15, ABHD12B, RPAP2,
RP11-1023L17.2, TMPRSS4, MDM4, CCDC125, MGAT4C, ARL17B, STK33, YBX1P7, ZKSCAN3, C4BPB, SPEF2, IKZF3, ZNF70, ALOX12P2, GBP4, EYS, SLC35E3, AC008072.1, TMEM45A, TTYH1, GALR1, ABHD1, FGF13, OTUD4P1, AGO3,
SLC6A20, RDH16, ZNF670-ZNF695, OPHN1, SUZ12P1, ZNF19, ACSM2A, ACSM2B, ADGRF1, ZNF471, RP11-455G16.1, FAM186A, KMO, RP11-111M22.2, H4C14, ZNF273, KIAA2012, ZNF385C, DPY19L2P2, RP11-452D2.2, NUGGC, CFAP107, CAPS, IQCF3, HYKK,
WHAMMP3, HTRA4, NPAP1, XPNPEP3, FABP5P5, ZNF8, ZNF675, CD6, RP3-449O17.1, FTO, HNRNPA1P54, PCDHA4, ANKRD36BP2, GOLGA2P5, PTPN7, METTL8, NDUFB9P1, FRK, AP002962.1, ADH4, SPATA6L, ABCC9, UNC80, ZNF665, MCF2L2,
ZNF431, MYH7B, KCNV1, ACOXL, SCAI, WDPCP, PATE4, NRSN1, SACK1A, SLC14A2, B4GALNT2, DNM1P51, SLC25A39P1, HMGB1P39, CCL16, NOA1, SCIMP, PLIN5, GAB2, RP11-749H20.3, NLRC3, EFCAB12, F2RL3, MKRN9P, POU5F1B,
LRRC74B, TESPA1, AL023806.1, DIPK2B, SRGAP3, ZNF396, ASPA, ERVW-1, AL049794.1, TMC2, ETFBKMT, ZNF554, PGPEP1, RP11-358L22.2, TMEM170A, RP11-386I23.1, SLC22A25, MEGF11, FYB2, CEP43, DNAH12, LY9, H3C15, H3C14, KIR3DX1,
H2AC11, RP11-526A4.1, CSMD3, GRAMD4P3, SLC16A10, ZNF519, GADL1, OR7D2, IYD, ADGRE2, AP4S1, DLEU1, HMGN1P12, INSL6, ZNF546, HTN1, RP11-381O7.3, ZNF445, LRTOMT, IGFL4, MTRFR, ITK, EFCAB3, DNAJC19P6, FCRL5,
ZNF611, RP11-719K4.7, TAC4, TNFRSF9, ASB3, BNIP3P37, FAM135B, CHST12, SEC14L5, NMNAT1, CASP10, HSH2D, PCDH11X, ODF2L, ZC3H12D, TCF23, ZNF233, AC010886.2, ONECUT3, ADAM32, TCAF2, ATP10B, RP11-823P9.3, LST1, C4orf36,
ZNF793, NXNL2, SSTR2, TERB1, MRPS17P1, SH2D3A, CYB5R4, MTO1, MTARC1, VWA5B1, WTIP, ZNF208, C12orf60, ZFR2, PLA2G4D, FBXL20, DSG3, RORC, CYP3A5, CEP70, MCCD1, H1-2, CTD-2110K23.1, MOGAT3, CTC-281F24.3,
TVP23C, FUT2, CRIPTO, ANXA13, PON3, SFT2D2, CATSPERB, NWD1, TMEM212, CCDC198, RFFL, UBE2Q2P2, ODAD1, MIPOL1, TAF8, COX5BP3, ITGAX, MYO1F, SMAD2, AC109344.1, HTN3, ZNF493, POTEC, RPS6KA5, PLEKHD1
